Organism: Caenorhabditis elegans
Source: Alliance of Genome Resources disease annotations
Evidence codes: IEA electronic annotation

Associated genes (5):
- C05C9.1 (BPI2 domain-containing protein): marker via orthology, IEA based on LBP (Hsa) | implicated via orthology, IEA based on Lbp (Rno)
- C06E8.5 (Lipid-binding serum glycoprotein C-terminal domain-containing protein): marker via orthology, IEA based on LBP (Hsa) | implicated via orthology, IEA based on Lbp (Rno)
- C55C3.1 (BPI2 domain-containing protein): marker via orthology, IEA based on LBP (Hsa)
- F01G10.10 (BPI2 domain-containing protein): marker via orthology, IEA based on LBP (Hsa) | implicated via orthology, IEA based on Lbp (Rno)
- T19C3.5 (LBP/BPI/CETP family protein): marker via orthology, IEA based on LBP (Hsa) | implicated via orthology, IEA based on Lbp (Rno)

Disease: bacterial sepsis
A bacterial infectious disease has material basis in Bacteria.
Identifier: DOID:0040085
Parent terms: is a bacterial infectious disease; is a Sepsis
